Organism: Homo sapiens
Source: Human Reference Atlas ASCT+B tables
Organ: allen brain
References: Bakken, Trygve E et al. 2021. “Comparative Cellular Analysis of Motor Cortex in Human, Marmoset and Mouse.” Nature 598 (7879): 111–19. https://doi.org/10.1038/s41586-021-03465-8.; https://doi.org/10.1038/s41586-021-03465-8

Gene markers (2):
- ATP10A (ATPase phospholipid transporting 10A (putative))
- TRPC5 (transient receptor potential cation channel subfamily C member 5)

Cell type: Exc L5-6 THEMIS SMYD1 (L6 IT Car3), allen brain
Located in: Primary motor cortex
